# rrna metabolic process

Organism: Homo sapiens
Source: Harmonizome dataset GO Biological Process Annotations 2015
Set type: biological process

The chemical reactions and pathways involving rRNA, ribosomal RNA, a structural constituent of ribosomes. (Gene Ontology, GO_0016072)

Genes (138):
BOP1, BUD23, BYSL, C1D, CHD7, DCAF13, DDX21, DDX47, DDX51, DDX56, DEDD2, DIMT1, DIS3, DIS3L, DIS3L2, DKC1, DROSHA, EIF4A3, EMG1, ERI1, ERI3, ERN2, EXOSC1, EXOSC10, EXOSC2,
EXOSC3, EXOSC4, EXOSC5, EXOSC6, EXOSC7, EXOSC8, EXOSC9, FBL, FCF1, FRG1, FTSJ3, GAR1, GEMIN4, GTF2H5, HEATR1, IMP3, IMP4, ISG20, KRR1, LAS1L, LSM6, METTL15, METTL16, METTL25B, MPHOSPH10,
MPHOSPH6, MRM1, MRM2, MRM3, MTERF4, MTREX, NAF1, NGDN, NHP2, NIFK, NOC4L, NOL11, NOL6, NOL8, NOL9, NOLC1, NOP10, NOP14, NOP2, NOP56, NOP58, NPM3, NSA2, NSUN4, NSUN5,
PA2G4, PDCD11, PES1, POP4, RBFA, RNASEL, RPF1, RPF2, RPL11, RPL14, RPL26, RPL35A, RPL5, RPL7, RPS14, RPS15, RPS16, RPS17, RPS19, RPS21, RPS24, RPS28, RPS6, RPS7, RPS8,
RPSA, RRP1, RRP1B, RRP36, RRP7A, RRP8, RRP9, SAMTOR, SART1, SBDS, SIRT1, SRFBP1, SUV39H1, TBL3, TENT4B, TFB1M, TFB2M, TSR2, TSR3, UTP11, UTP14A, UTP14C, UTP15, UTP18, UTP20,
UTP23, UTP25, UTP3, UTP4, UTP6, WBP11, WDR12, WDR3, WDR36, WDR46, WDR55, XRN1, YBEY

Link: http://amigo.geneontology.org/amigo/term/GO:0016072
